microRNA set: GNAI1
Species: Homo sapiens
Database: miEAA, NPInter mature

microRNAs (164):
hsa-miR-548i hsa-miR-7-1-3p hsa-miR-495-3p hsa-miR-190b-5p hsa-miR-302d-3p hsa-miR-26b-3p hsa-miR-509-3p hsa-miR-526a-5p hsa-miR-1283 hsa-miR-517-5p hsa-miR-337-3p hsa-miR-648 hsa-miR-519b-3p hsa-miR-148a-3p hsa-miR-2115-3p hsa-miR-664a-3p hsa-miR-150-3p hsa-miR-491-3p hsa-miR-3128 hsa-miR-101-3p hsa-miR-301a-3p hsa-miR-431-3p hsa-miR-675-3p hsa-miR-578 hsa-miR-579-3p
hsa-miR-154-3p hsa-miR-1278 hsa-miR-1183 hsa-miR-28-3p hsa-miR-548n hsa-miR-486-3p hsa-miR-570-3p hsa-miR-3161 hsa-miR-628-3p hsa-miR-873-5p hsa-miR-298 hsa-miR-606 hsa-miR-616-3p hsa-miR-518e-3p hsa-miR-429 hsa-miR-29a-3p hsa-miR-188-3p hsa-miR-153-3p hsa-miR-548b-3p hsa-miR-302c-3p hsa-miR-522-3p hsa-miR-124-3p hsa-miR-369-3p hsa-miR-126-3p hsa-miR-323a-3p
hsa-miR-548h-5p hsa-miR-590-3p hsa-miR-523-3p hsa-miR-96-3p hsa-miR-656-3p hsa-miR-144-3p hsa-miR-506-3p hsa-miR-513a-3p hsa-miR-340-3p hsa-miR-30e-3p hsa-miR-373-3p hsa-miR-543 hsa-miR-524-3p hsa-miR-152-3p hsa-miR-3074-3p hsa-miR-944 hsa-miR-493-3p hsa-miR-32-3p hsa-miR-452-3p hsa-miR-634 hsa-miR-200a-3p hsa-miR-584-5p hsa-miR-548d-3p hsa-miR-466 hsa-miR-488-3p
hsa-miR-551b-3p hsa-miR-320b hsa-miR-320d hsa-miR-29c-3p hsa-miR-300 hsa-miR-559 hsa-miR-3163 hsa-miR-548f-3p hsa-miR-3143 hsa-miR-9-3p hsa-miR-190a-5p hsa-miR-548j-5p hsa-miR-222-3p hsa-miR-519a-3p hsa-miR-568 hsa-miR-548w hsa-miR-548a-5p hsa-miR-1284 hsa-miR-3148 hsa-miR-3130-3p hsa-miR-770-5p hsa-miR-221-3p hsa-miR-4327 hsa-miR-708-3p hsa-miR-374b-3p
hsa-miR-186-3p hsa-miR-33a-3p hsa-miR-1205 hsa-miR-1248 hsa-miR-2276-3p hsa-miR-509-3-5p hsa-miR-4282 hsa-miR-589-3p hsa-miR-29b-2-5p hsa-miR-556-3p hsa-miR-410-3p hsa-miR-520d-3p hsa-miR-205-3p hsa-miR-320c hsa-miR-548l hsa-miR-586 hsa-miR-518d-3p hsa-miR-7-2-3p hsa-miR-4275 hsa-miR-30d-3p hsa-miR-3146 hsa-miR-203a-3p hsa-miR-148b-3p hsa-miR-3139 hsa-miR-1297
hsa-miR-381-3p hsa-miR-520c-3p hsa-miR-93-3p hsa-miR-890 hsa-miR-302b-3p hsa-miR-374a-3p hsa-miR-633 hsa-miR-3158-3p hsa-miR-2355-5p hsa-miR-320a-3p hsa-miR-185-3p hsa-miR-125b-2-3p hsa-miR-3065-3p hsa-miR-3171 hsa-miR-496 hsa-miR-762 hsa-miR-548e-3p hsa-miR-1914-3p hsa-miR-384 hsa-miR-518f-3p hsa-miR-448 hsa-miR-519c-3p hsa-miR-1252-5p hsa-miR-3133 hsa-miR-320e
hsa-miR-655-3p hsa-miR-548a-3p hsa-miR-30a-3p hsa-miR-548c-3p hsa-miR-624-3p hsa-miR-1271-5p hsa-miR-4263 hsa-miR-545-3p hsa-miR-34b-3p hsa-miR-141-3p hsa-miR-26a-1-3p hsa-miR-106a-3p hsa-miR-26a-2-3p hsa-miR-622
